Organism: Mus musculus
Source: miEAA, miRWalk GO mature

microRNAs (17):
mmu-miR-9-5p, mmu-miR-124-3p, mmu-miR-26a-5p, mmu-miR-107-3p, mmu-miR-451a, mmu-miR-17-5p, mmu-miR-297a-5p, mmu-miR-324-3p, mmu-miR-24-3p, mmu-miR-125b-5p, mmu-miR-29b-3p, mmu-miR-503-5p, mmu-miR-301b-3p, mmu-miR-103-3p, mmu-miR-30e-5p, mmu-miR-19b-3p, mmu-miR-340-5p

microRNA set: GO0010524 positive regulation of calcium ion transport into cytosol
